Organism: Homo sapiens
Source: Human Phenotype Ontology gene annotations

Genes with this phenotype in their diseases (3):
- IFNG (interferon gamma): Tuberous sclerosis complex (ORPHA:805, very rare)
- TSC1 (TSC complex subunit 1): Tuberous sclerosis complex (ORPHA:805, very rare)
- TSC2 (TSC complex subunit 2): Tuberous sclerosis complex (ORPHA:805, very rare)

Phenotype: Retinal astrocytic hamartoma
A glial tumor of the retinal nerve fiber layer arising from a retinal astrocyte.
Identifier: HP:0012778
Parent terms: is a Retinal hamartoma
